Set: TG(18:2(9Z,12Z)/18:3(9Z,12Z,15Z)/22:5(4Z,7Z,10Z,13Z,16Z))
Species: Homo sapiens
Database: Harmonizome dataset HMDB Metabolites of Enzymes
Link: http://www.hmdb.ca/metabolites/HMDB52748
Set type: metabolite
Association: protein-metabolite associations by manual literature curation
Measurement: association by literature curation

Genes (34):
CES1, DGAT1, MTTP, APOB, CPT1A, LIPG, PNPLA3, P4HB, MOGAT3, LIPE, LIPA, SLC27A1, CEL, PNPLA4, CETP, CPT1B, LIPC, APOE, APOA4, CPT2, LPL, APOA5, MGLL, APOC3, PNLIP,
PNLIPRP1, PLB1, PNLIPRP2, MOGAT2, APOA1, DGAT2, LIPF, CD36, MOGAT1
